# ZNF609 (zinc finger protein 609)

Organism: Homo sapiens
Source: ChEA3 tissue library, other lower GI
Content: genes co-expressed with the factor in samples of this tissue

Co-expressed genes (300):
EP300, CHD8, TCF20, DYNC1H1, TRRAP, ARHGAP35, HERC2, UBR4, IPO9, HUWE1, SPTAN1, TRIO, PRPF8, HTT, CNOT1, DDB1, ADAR, ERC1, SPEN, CREBBP, MYH10, IGF2R, KDM3B, BLTP2, GLG1,
ASXL1, ARID1A, NSD1, COPA, KMT2A, CHD4, HDLBP, TTC28, SIN3A, TNS3, ZFYVE26, DOCK1, NSD2, ZBTB40, SETD5, NCOR1, HERC1, SEC31A, UBE3C, ARID1B, HECTD4, GIT2, MACROH2A1, TP53BP2, POLR1A,
SNRNP200, LARP1, NCOA1, NUP98, SETD2, PRRC2B, PI4KA, RREB1, NBAS, NEO1, PEAK1, INO80, SF3B3, ANKRD17, YEATS2, ZNF592, SSH1, SMCR8, TCAF1P1, OR13E1P, BCOR, AMBRA1, CAMSAP1, FAT1, ANKFY1,
CTNNA1, USP22, ASH1L, MTMR3, MTOR, CTCF, EML1, SIK3, UBE4B, EXT2, DIDO1, ADGRA3, PARD3B, CDC42BPA, ACACA, KANSL1, MYCBP2, LAMC1, DCAF7, CRKL, CHD3, MAP4, ADD1, KIF3B, TEX2,
ZNF318, GCN1, UBN1, DST, RP11-438J1.1, YLPM1, KAT6A, SYNJ2, AP2B1, KDM5B, HIF1AN, CLASP1, EXOC4, KIF13A, TBC1D1, SBF2, ECPAS, SMG6, CKAP5, DLC1, STARD9, SCAF8, PRKDC, NDST1, KIDINS220,
ZNF106, NONO, COL12A1, VCL, CDS2, MAPK1, KDM2A, MACF1, SYNE1, SIPA1L1, TSC1, PRR14L, GBF1, CNNM2, TBC1D5, AGO1, KMT2D, RAF1, COL6A3, AHNAK, USP24, EP400, NOTCH2, OBSCN, FOXK1,
ARHGEF11, NAV1, EPG5, MGAT5, IGF1R, PBX1, SVEP1, CHD2, LRP1, TRAPPC10, KIF1B, NRP2, TANC2, AKAP12, EIF4G3, TNPO3, BAZ1B, TRIP12, TLN1, SETBP1, POLE, BIRC6, UNC13B, BPTF, PALM2AKAP2,
SNX19, MPDZ, KMT2C, AREL1, FYCO1, CASK, PTPRK, ZNF445, QRICH1, CTDSP2, SPTBN1, RBFOX2, MXRA5, RAPGEF2, NEGR1, KDM5C, LDB1, FRY, SMARCD1, MADD, MYORG, DENND1A, GOLGA3, ANO6, NF1,
FOCAD, UBC, DNAJC13, PCNX1, WNK1, DIP2B, RBMS2, ZCCHC14, AC096949.1, EIF3L, CTNNB1, RNF213, MICAL3, FARP1, ROBO1, SPG11, MYLK, ZBTB38, RP11-486G15.1, GAPDHP51, NYNRIN, FAM168A, COL5A2, ZC3H7B, PARD3,
PDE4DIP, CBL, TANC1, LRBA, PTPRS, ATRN, IGF2BP2, PCDHGC5, FBN1, XPO7, ANKS6, PPP4R1, PTPRM, SUSD1, CLTC, FAF2, SYNRG, ATP9A, MDN1, ARHGAP31, BLTP1, MAML1, SUPT6H, NR2C2, ZNF827,
POFUT1, FAM186B, FSTL1, SLC35E1P1, SH3BP4, AMOTL1, MTA2, FLNB, DMD, LAMA4, UBR5, ZNF792, SETX, PPP1R12B, GNS, TP53BP1, MYH9, COL1A2, DNMT3A, YRDCP1, CASC3, PHF12, VPS13D, SGPL1, SAP130,
LIG3, RABGAP1, USP32, RBM15B, FMNL3, CABIN1, SZT2, PABPC1, BRPF3, LARGE1, BNC2, CCDC93, APC, IRS1, SIK2, FKBP9, USP34, PRDM11, ADNP, DSP, TLN2, EXOC2, HPS4, BRD10, RAI1
